Organism: Homo sapiens
Source: ChEA3 tissue library, ovary
Content: genes co-expressed with the factor in samples of this tissue

Co-expressed genes (300):
ZNF260, ZNF420, SCAI, ZNF506, ZNF37A, ZNF829, ZNF790, TRAPPC3L, ZNF701, ODF2L, TMEM106B, ZNF571, PPP4R3B, MIPOL1, ZNF528, PEAK1, ZNF98, PIAS2, ZNF250, RP11-536C10.3, AC008565.1, ZNF573, RPAP2, CARF, TBC1D8B,
POU5F2, ZNF546, ZNF585B, ZFP30, SERTAD4BP, FLVCR1, SOD2, PBX1, FAM241A, ZNF626, ABRAXAS1, ZNF382, ZNF543, AGO3, BAZ2B, ZNF568, ZNF808, ATP10B, AC079248.1, ZNF283, PARP15, ZNF518A, ZFP82, RP11-432M8.7, RP11-59E19.3,
EPC1, BLOC1S6, ELF2, ZNF681, YIPF4, ZBTB44, PCDHA4, NOPCHAP1, ZNF569, ZNF28, SETP5, ZFP14, STAG2, CCDC122, ZNF493, ZNF383, GOLM2, WDPCP, MRPL42, ZNF136, ZYG11B, L2HGDH, ZNF844, PHC3, PEX13,
MYLK3, ARMC10, KANSL1L, ZNF181, ZNF43, CDKL5, ACTR3BP2, GABPB2, ZNF836, ZNF585A, ZNF527, ZNF100, METTL2B, AC004019.10, KIAA1328, SFT2D2, RICTOR, PPIP5K2, HBP1, AC009963.6, NRSN1, EIF2AK2, ZNF273, ZNF124, KLHL24,
AHR, SRGAP2B, MTND2P4, ASTN2, SLC30A6, DMAC2L, ASB3, N4BP2, RASEF, ZNF813, PCMTD2, ZNF461, ZNF44, CEBPZOS, ZNF730, ZNF678, ZNF606, STK33, ZMYM6, ZNF611, PLCG2, ZNF846, OPHN1, ZNF280D, FRK,
ZNF875, ZNF208, RP11-22B10.3, AP3B2, NDUFA5, CTD-2245F17.3, SGK3, CHD9, RO60, BMPR1A, ZNF708, TMEM45A, PCDHGA8, COP1, COA1, SMAD2, THUMPD1, MTND2P20, LDHAL6CP, CPLANE1, EFCAB12, ZNF85, ZNF623, TIA1, ZNF146,
RP11-1217F2.22, ZNF440, XKR9, KLRD1, ZNF26, UBXN2A, SLC25A40, ZNF682, RIMBP3, KIAA1143, ZNF266, RANBP17, PDE12, MPTX1, SLC38A6, MTCYBP15, ZNF93, PATJ, USP33, ZNF253, ZMYM1, ICE2, PPEF2, KPNA5, KATNAL2,
SLC35A5, ADD3, OR51P1P, ZBTB8A, RCN2, CLN5, TMEM68, CFAP54, ZNF322, ETV3L, FAABTP, STEAP2, SRD5A1, ZNF7, CYB5R5, MROH7, ZNF107, RP11-1217F2.17, ZNF148, MFN1, PABPC1P12, ZNF772, PRSS27, FAM221A, KCNJ6,
NAB1, NEDD4, HLA-DQA1, MTCO1P49, STYX, STK38L, IGKV2-28, TMEM212, ZNF800, SYK, HNRNPA1P54, TMEM67, GK5, ZNF849P, ADAMTSL3, AGL, PCMTD1, RP11-124L9.2, RP11-417J1.3, TRIM69, RP11-255H23.2, C12orf76, YAF2, ZNF542P, ZNF33A,
MAB21L3, ZNF770, SHISA9, RP11-68D16.2, CCDC125, RP11-673D15.8, ZNF570, CEP44, OSBPL10, RBBP8P1, AC018717.2, AL596220.1, FSIP2, ZNF765, PCNP, AC084121.17, ZNF729, ZNF737, NEFMP1, HELB, RNF144A, DPPA4, PTH2R, ZNF101, LCLAT1,
TIGD1, INIP, ZNF525, GMEB1, FEM1B, GMCL1, GATAD1, MPPED2, MTATP6P23, PAGE2, ZNF627, ZNF66, ZNF680, UQCRFS1, ZNF19, APOL4, SACK1A, VPS50, ALG10B, DCUN1D2, CTD-2008O4.1, RP11-1074O12.1, ZNF738, PHIP, EPB41L4A,
BCLAF3, HAS2, THAP5, GPATCH2L, RAB21, ABCC9, ZNF268, S100PBP, AC144838.2, MTND6P2, LYRM7, NDUFB1, AP4S1, DENND1B, ZBTB25, NUDT16L2P, ATL2, ZNF252P, RP11-488L18.4, MTA3, FAM228B, TOGARAM2, PXMP4, AC092106.1, C9orf152

Transcription factor: ZNF529 (zinc finger protein 529)
